# ZNF331 (zinc finger protein 331)

Organism: Homo sapiens
Source: ChEA3 tissue library, lung
Content: genes co-expressed with the factor in samples of this tissue

Co-expressed genes (300):
NR4A2, NR4A3, ZFP36, JUNB, RASGEF1B, CREM, PTGER4, CYTH1, NCKAP1L, DOCK2, FOSL2, PARVG, MAP3K8, LAPTM5, SAMSN1, PIK3R5, ADGRE5, HCLS1, DUSP1, MGAT4A, STAT5A, PDE4B, CSRNP1, KLF6, CXCR4,
BTG2, TNFAIP3, GPR183, LDLRAD4, ARID5A, JAML, MMP19, SLFN11, IL10RA, SARAF, CD53, CLK1, CCDC69, RNF149, PIK3R1, LCP1, ADA2, PDE4A, RASSF5, SLA, EVI2A, IL7R, RGS2, TSC22D3, PIK3IP1,
IRF4, ID2, HECA, CELF2, DOCK8, ZFP36L2, ELMO1, DUSP2, IL18R1, BTG1, MS4A7, IKZF1, RGS1, RORA, ITGAL, LCP2, ALOX5AP, BHLHE40, ZBTB1, CD83, CDC14A, ICOS, ITK, THEMIS2, SPATA13,
ARHGEF6, OLR1, SERPINB9, TMEM273, FOS, OTUD1, MYO1F, SELENOK, NFKBIZ, SNRK, SLC2A3, HBP1, SATB1, EVI2B, CYLD, ITGB2, NFIL3, SOCS3, RSRP1, ARHGAP30, PREX1, PTPN22, CCDC88B, GLIPR2, TSPYL2,
EGR2, RALGDS, TLDC2, CLEC7A, RNASET2, PNRC1, NR4A1, CD4, PTK2B, CD69, INPP5D, LAIR1, KCNAB2, LRRFIP1, PNRC2, TRAF1, IRF1, THBD, TNFRSF1B, MKNK1, CYTIP, ETS1, RCSD1, SFMBT2, ZNF10,
BTN3A1, CTSS, CD300LF, TANK, SAMHD1, ADCY7, CCR6, RNF125, SYTL3, RNF166, BMAL1, ITPKB, MYO1G, SMAP2, FYN, CSGALNACT2, RAB8B, P2RY10, ATXN7, ARHGEF3, ACAP1, C1orf162, USP4, TXNIP, CLEC2B,
GGA2, SH3TC1, PDE3B, FNBP1, LRRC8C, GPRIN3, DPEP2, PLCB2, SRGN, RHOH, LEPROTL1, SGK1, SUSD6, IL16, PER1, STK10, ARHGAP9, CORO7, PELI1, CASS4, FAS, RAB27A, CYTH4, TNFSF14, PHF11,
CSF1R, ZCCHC2, PPP1R15B, KMT2E, IRF8, UBE2D3, RGCC, RP11-693N9.2, ELF1, GABARAPL1, GLUL, NFKBID, PTPRC, NDEL1, GPR34, SPRY1, GMFG, FLI1, IFNGR1, CASP1, NFATC1, CHST11, FOXO1, RIPK3, DENND1C,
SLCO2B1, PPP1R16B, ARHGAP45, RASSF1, CD74, APBB1IP, HLA-DMB, TMC8, GBP2, ERN1, HLA-E, P2RY8, RASAL3, B3GNT2, ALOX5, CALCOCO2, TENT5C, DEF6, RASSF2, BTN3A3, FCGR3A, LILRB1, IL4R, RBMS1, WAS,
FBXL5, LPXN, SESN1, TAGAP, SMARCA2, ZNF831, FGL2, CD28, CCNH, FGFR1OP2, PRDM1, APOL3, CCR1, MPZL3, HLA-DRA, MAP3K3, ITSN2, NFKB1, NLRC3, TNFSF8, C9orf72, MAP4K1, SLC11A1, ACP5, PTPRE,
STING1, ZNF394, KLF2, ABCG1, PLEKHO2, STAT5B, TMEM243, PIM1, PRKCH, HBEGF, HLA-DMA, CNOT6L, TAMALIN, AKNA, ARAP2, MSL3, EMILIN2, LSP1, CASP8, CD48, GNG2, ARHGAP4, NLRC5, NFATC2, C3AR1,
TASL, ARHGAP25, PTPN6, CD37, SERPING1, MYD88, RASGRP1, GMIP, PDE1B, RBL2, IL21R, KLRB1, CMKLR1, NXF1, EVL, RIN3, WIPF1, FGR, STX11, CTLA4, CDH23, B2M, MS4A6A, CD7, ADPRH
